Organism: Xenopus laevis
Source: Gene Ontology annotations
Aspect: biological process
Evidence codes: IEA electronic annotation

Genes annotated directly: acts upstream of or within, IEA (16):
- tbc1d8.S (TBC1 domain family member 8 S homeolog)
- or51ao2.L (olfactory receptor family 51 subfamily AO member 2 L homeolog)
- or51g2.L (olfactory receptor family 51 subfamily G member 2 L homeolog)
- kcnq1.S (potassium channel, voltage gated KQT-like subfamily Q, member 1 S homeolog)
- nos1.L (nitric oxide synthase 1 L homeolog)
- tbc1d9b.S (TBC1 domain family member 9B S homeolog)
- crb2.S (crumbs 2, cell polarity complex component S homeolog)
- kcnq1.L (potassium channel, voltage gated KQT-like subfamily Q, member 1 L homeolog)
- notch2.L (notch 2 L homeolog)
- oxtr.L (oxytocin receptor L homeolog)
- notch2.S (notch 2 S homeolog)
- tbc1d9.L (TBC1 domain family member 9 L homeolog)
- chrng.L (cholinergic receptor, nicotinic gamma L homeolog)
- tbc1d9.S (TBC1 domain family member 9 S homeolog)
- oxtr.S (oxytocin receptor S homeolog)
- or51ao2.S (olfactory receptor family 51 subfamily AO member 2 S homeolog)

Further genes annotated to more specific terms (155):
abcg2.L, abcg2.S, adra1a.L, adra1a.S, adra1b.S, adra2c.L, adrb2.L, adrb2.S, agtpbp1.L, agtr1.L, agtr1.S, agtr2.L, app.L, app.S, bdkrb2.L, bdkrb2.S, bmpr2.S, cald1.L, cald1.S, cdc14a.L, cdc14a.S, cdc14b.L, cdc14b.S, chrm1.L, chrm1.S,
chrm3.L, chrm5.L, chrm5.S, clrn1.L, clrn1.S, clrn2.L, clrn2.S, clrn3.L, corin.L, corin.S, dnaaf11.L, drd1.L, drd1.S, edn1.L, edn1.S, edn2.S, edn3.S, ednra.L, ednra.S, ednrb.L, ednrb.S, ednrb2.L, ednrb2.S, fkbp1a.L, foxb1.S,
fzd4.S, gdnf.L, gng13.L, gng13.S, gper1.S, gprc6a.L, grik2.S, grk1.L, grk1.S, grm5.S, grxcr1.L, grxcr1.S, grxcr2.L, has2.S, hrh1.L, hrh1.S, htr1a.L, htr1a.S, htr1b.L, htr1b.S, htr1d.S, htr2b.L, htr7.L, htr7l.L, htr7l.S,
id2.L, id2.S, kcna2.L, lsp1.L, myo3a.L, myo7a.L, nxnl2.L, omp.S, opn1lw.L, opn1sw.L, opn1sw2.S, opn4b.L, opn5.L, opn5.S, opn7b.L, opn7b.S, opn8.L, opn8.S, opnpl.L, opnpt.L, otos.L, otos.S, p2ry1.L, p2ry1.S, p2ry2.L,
p2ry2.S, pax6.L, pax6.S, pde6d.L, pde6d.S, pde6g.S, pde6h.L, pde6h.S, ppef1.L, prdm12.L, prdm12.S, prph2.L, prph2.S, prph2l.L, prph2l.S, rgr.L, rgr.S, rho.2.L, rho.L, rho.S, rock2.L, rock2.S, rom1.L, rom1.S, slc45a4.L,
slc45a4.S, sulf1.L, sulf1.S, sulf2.L, sulf2.S, svep1.L, tbc1d8b.L, tecta.L, tecta.S, tmem120a.L, tmtopn2.L, tmtopn2.S, tmtopnb.L, tmtopnb.S, tmtops.L, trim72.L, ush1c.S, ush1g.L, ush1g.S, uts2.L, uts2.S, uts2b.L, uts2b.S, uts2r.L, uts2r.S,
uts2rl.L, uts2rl.S, vsig1.L, zic2.L, zic2.S

GO term: system process
A multicellular organismal process carried out by any of the organs or tissues in an organ system. An organ system is a regularly interacting or interdependent group of organs or tissues that work together to carry out a biological objective.
Identifier: GO:0003008
Synonyms: organ system process
Parent terms: is a multicellular organismal process
Child terms with annotated genes: muscle system process (21); circulatory system process (51); renal system process (5); excretion (2); digestive system process (7); nervous system process (82)
